Organism: Homo sapiens
Source: Enrichr library Rummagene kinases
Set type: gene sets mined from supplementary tables of open-access papers
Resource: https://rummagene.com/

Genes (240):
SIN3A BUB1B MCM4 NME2P1 SART1 PRRC2C AHCTF1 EEF2 STRIP1 HNRNPA2B1 R3HDM1 MAP4K5 MTHFD1 HMG20A PNN APEH RBBP6 TAF15 FLNC ZC3H14 EPPK1 FKBP2 H1-4 TXLNG TSC22D2
LRRC59 SRSF4 HNRNPU CALD1 SFPQ SLC66A1 SUPT6H CLSPN TTC4 RABEP1 APBB1 USP39 DDX31 FYCO1 DAXX VIM THRAP3 POU2F1 HSP90AA4P HNRNPA1L3 HSPA1A EIF4H HSP90AA1 SMC5 NME1-NME2
TMED8 GOLGA2 EWSR1 LRRC47 ATL2 HNRNPAB LASP1 MYH10 CCDC167 SEPTIN9 SERBP1 ACTB NIPBL SRSF3 ACSL4 MYH9 ALDOA RPAP1 TWF1 GADD45GIP1 USP9X EIF5A DMRTA2 PRUNE2 MCEE
TMEM65 ZC3H4 ATAD2 DLGAP4 EZR QARS1 TCOF1 FASN KRT18 PRP4K KRT8 CARHSP1 SETD2 DENND5B TRAM1 FLNA TNFRSF10D SEPTIN6 STMN1 FKBP4 RPP40 PSMD4 ZFYVE16 HNRNPA0 FUS
HNRNPD DYNC1H1 PRRC2A MAP4 SRSF2 ARPIN AKAP8L CLTB EPM2AIP1 MACROH2A1 CCDC86 LSM14A LMNB2 EIF4G2 AHNAK NUBPL ZFR LRRFIP1 NONO ACTG1 PEG10 GRIPAP1 MRPS2 HERC4 DBN1
RRBP1 CLN6 NOP56 CAPRIN1 LGALS8 TOX4 CSTF2 TPD52L2 ENO1 SLC9A7 SLC2A13 FLNB WDR33 PPP1R9B SLC25A5 TNFRSF10A TUBB4A SRSF9 EIF5AL1 LARP1 POLR1G NACA TSLIG3A ARPC4 FAM162B
ILF2 ZIC5 TAB1 PCM1 NIPA1 SRP14 RPS6 YAP1 LMNA SF3B3 HDLBP EIF4G1 SPTBN1 TPR TNFRSF10C JPT2 ACTA1 RBMX EIF4B SRRM2 COX5B KPNA3 PTBP1 RPS3 SF3B2
TNFRSF10B PLEC ATIC RPS20 TUBB2B RABL6 SNX6 ACAP2 HNRNPA1L2 CC2D1A USP19 YBX3 VAT1 ZKSCAN8 HNRNPA1 APC MAGED2 CCT6A ANLN ATF1 ATP6V1H HMGCL MDC1 PTBP2 RBBP7
ATXN2 PARP10 CNN3 RBM15 ROCK2 EIF3A IRS2 GOLGB1 ZYX SMC4 ITPR3 GNB1 RPS21 NME2 NUP107 GOLGA3 MCM7 CCNA2 PUF60 BTAF1 PSMD8 TRIR PTBP3 OAT ACTN4
PRRC1 COPRS ARHGEF16 DDX18 SF3B1 PHF5A LIMA1 HDDC3 FAF1 CDV3 CFAP36 NCBP3 CREB1 CNBP KDM2A

Set: PMC8501228-mmc6.xlsx-S6A 292 Cut Sites In HEK BEAS2B-Unnamed 6 EPHA3
Study: PMC8501228
